BAY-3827
Homo sapiens, Probes & Drugs

Targets (13):
- ABAT (4-aminobutyrate aminotransferase): biochemical pActivity 6.65
- AURKA (aurora kinase A): biochemical pActivity 6.32
- DRD1 (dopamine receptor D1): biochemical pActivity 6.2
- FLT3 (fms related receptor tyrosine kinase 3): biochemical pActivity 6.91
- PRKAA1 (protein kinase AMP-activated catalytic subunit alpha 1): inhibitor; biochemical pActivity 7.82; cellular pActivity 6.62
- PRKAA2 (protein kinase AMP-activated catalytic subunit alpha 2): biochemical pActivity 8.15
- RPS6KA1 (ribosomal protein S6 kinase A1): inhibitor; biochemical pActivity 8.04; cellular pActivity 6.41
- RPS6KA2 (ribosomal protein S6 kinase A2): biochemical pActivity 7.62
- RPS6KA3 (ribosomal protein S6 kinase A3): biochemical pActivity 7.28
- RPS6KA5 (ribosomal protein S6 kinase A5): biochemical pActivity 7.37
- RPS6KA6 (ribosomal protein S6 kinase A6): biochemical pActivity 7.44
- STK24 (serine/threonine kinase 24): biochemical pActivity 7.03
- TMEM97 (transmembrane protein 97): biochemical pActivity 5.55
